Organism: Mus musculus
Source: TFLink, small- and large-scale evidence

Targets (3479):
1500011B03Rik, 1700010I14Rik, 1700056E22Rik, 1810024B03Rik, 2010109A12Rik, 2010315B03Rik, 2210016L21Rik, 2410002F23Rik, 2610008E11Rik, 2700049A03Rik, 2810021J22Rik, 4930558K02Rik, 4931422A03Rik, 4933406P04Rik, 4933424G06Rik, 4933427D14Rik, 4933430I17Rik, 6820408C15Rik, 9130213A22Rik, 9430015G10Rik, 9530068E07Rik, A130057D12Rik, A430033K04Rik, A830005F24Rik, Aaas,
Aagab, Aar2, Aars2, Aasdh, Aasdhppt, Aatf, Abca5, Abcb10, Abcb6, Abcb8, Abcd3, Abcf2, Abcg2, Abhd10, Abhd14a, Abhd14b, Abhd16a, Abhd18, Abi1, Abi2, Abitram, Abt1, Acad11, Acad8, Acads,
Acat1, Acat2, Acbd4, Acer3, Acin1, Ackr3, Acly, Aco2, Acot1, Acot2, Acot8, Acot9, Acox1, Acp2, Acp6, Acrbp, Acsl3, Acsl6, Actg1, Actl6a, Actl6b, Actn3, Actr1b, Actr3, Actr3b,
Acvr1, Adam10, Adam17, Adam19, Adam32, Adamts1, Adamts10, Adamts6, Adat3, Adck1, Adck5, Add1, Adgrb3, Adgrl1, Adgrl3, Adk, Adnp, Adpgk, Adprs, Adra1b, Adsl, Afdn, Aff1, Afg1l, Agap3,
Agbl5, Agl, Agpat2, Agpat3, Agpat5, Agrn, Ahctf1, Ahi1, Aimp1, Airim, Akain1, Akap1, Akap10, Akap13, Akap7, Akap8, Akap8l, Akap9, Akip1, Akr1a1, Akr1e1, Alad, Alas1, Alcam, Aldh16a1,
Aldh3a2, Aldh4a1, Aldh7a1, Aldoa, Alg1, Alg2, Alg3, Alkbh3, Alkbh7, Aloxe3, Alyref2, Amacr, Amd1, Amdhd2, Amer3, Amn1, Amotl2, Anapc16, Anapc4, Anapc5, Ang, Angel1, Angel2, Ankfy1, Ankle2,
Ankrd13a, Ankrd13c, Ankrd17, Ankrd24, Ankrd27, Ankrd50, Anks6, Anp32a, Anp32e, Antkmt, Anxa4, Anxa6, Ap1ar, Ap1g1, Ap1m1, Ap1s1, Ap2b1, Ap3m1, Ap4m1, Ap5m1, Ap5s1, Apba1, Apbb2, Apbb3, Apc,
Apex1, Api5, Apmap, Appl1, Aptx, Araf, Arcn1, Arf2, Arf4, Arfgap2, Arfgap3, Arfip1, Arglu1, Arhgap1, Arhgap10, Arhgap18, Arhgap28, Arhgap29, Arhgap35, Arhgef1, Arhgef11, Arid1b, Arid3b, Arid5a, Arih1,
Ark2c, Arl14ep, Arl2, Arl3, Arl5b, Arl6, Arl6ip4, Arl8b, Armc1, Armc10, Armc6, Armc8, Armc9, Armcx1, Armh1, Arpc2, Arpc3, Arpc5, Arrdc3, Arv1, Asb13, Asb3, Asb7, Ascc1, Ascc3,
Asf1a, Asf1b, Asic3, Asnsd1, Asphd1, Asrgl1, Asxl1, Atad5, Atat1, Atf1, Atf2, Atf5, Atf6, Atf7ip, Atg10, Atg101, Atg14, Atg16l1, Atg2a, Atg4c, Atic, Atn1, Atoh8, Atp10d, Atp2a2,
Atp2b1, Atp5f1b, Atp5f1c, Atp5f1e, Atp5mc3, Atp5mf, Atp5pb, Atp5pd, Atp6ap1, Atp6v0a1, Atp6v0a2, Atp6v0b, Atp6v0c, Atp6v0d1, Atp6v1b2, Atp6v1e1, Atp6v1g2, Atp6v1h, Atp9b, Atpaf2, Atpsckmt, Atrip, Atxn1l, Atxn7, Atxn7l1,
Atxn7l2, Atxn7l3b, Auh, Aurkaip1, Aurkb, AW554918, Azin1, Azin2, B3galt6, B4galt3, B4galt4, B4galt7, B4gat1, B9d1, B9d2, Baiap2, Bak1, Banf1, Banp, Bap1, Barhl1, Basp1, Batf2, Bax, Bbs1,
Bbs10, Bbs7, Bbx, Bcas3, Bcat2, Bccip, Bckdha, Bcl10, Bcl2, Bcl2l12, Bcl2l13, Bcl7a, Bclaf1, Bcs1l, Bdnf, Bend5, Bet1, Bicd1, Bicdl1, Birc2, Birc5, Blcap, Blm, Bloc1s1, Bloc1s5,
Bltp1, Blzf1, Bmp2k, Bmpr2, Bnip1, Boc, Bola1, Bola3, Bop1, Bora, Bpgm, Brat1, Brca1, Brca2, Brd3, Brix1, Brms1, Brpf3, Btbd6, Btbd8, Btbd9, Btd, Btg1, Bub3, Bud13,
Bud31, C1galt1c1, C1qbp, C1qtnf7, C2, C8g, Caap1, Cab39, Cabin1, Cacfd1, Cacna2d1, Cacnb4, Cacng2, Cacng3, Cactin, Cadm4, Calb1, Calcrl, Calm1, Calm2, Calm3, Camkk2, Camkmt, Caml, Camta1,
Cand1, Cand2, Canx, Capn10, Caprin1, Caprin2, Capzb, Carm1, Cartpt, Casd1, Casp2, Casp3, Casp6, Casp8ap2, Casp9, Casz1, Cat, Catsper2, Catsperg1, Cav1, Cbarp, Cbfa2t2, Cbll1, Cbr4, Cbx1,
Cbx5, Cbx6, Cbx7, Ccdc106, Ccdc117, Ccdc12, Ccdc124, Ccdc127, Ccdc146, Ccdc15, Ccdc157, Ccdc171, Ccdc174, Ccdc28b, Ccdc34, Ccdc39, Ccdc51, Ccdc57, Ccdc59, Ccdc62, Ccdc66, Ccdc71, Ccdc73, Ccdc78, Ccdc82,
Ccdc86, Ccdc87, Ccdc88a, Ccdc9, Ccdc92b, Ccdc93, Ccdc97, Cchcr1, Ccl25, Ccm2, Ccnb2, Ccnd3, Ccndbp1, Ccne1, Ccng1, Ccnh, Ccni, Ccnl1, Ccnl2, Ccs, Ccser2, Cct5, Cct8, Cd2ap, Cd320,
Cdc16, Cdc27, Cdc42ep4, Cdc45, Cdc50a, Cdca3, Cdca5, Cdca8, Cdh2, Cdh22, Cdin1, Cdip1, Cdipt, Cdiptos, Cdk10, Cdk5rap2, Cdk8, Cdk9, Cdkal1, Cdkn1c, Cds2, Cdv3, Cdyl2, Cebpa, Cebpz,
Celf6, Celsr3, Cenatac, Cenpb, Cenpe, Cenpi, Cenpl, Cenpn, Cenpo, Cenpt, Cenpu, Cenpv, Cenpw, Cep104, Cep128, Cep135, Cep162, Cep170, Cep20, Cep250, Cep290, Cep295, Cep44, Cep57, Cep57l1,
Cep72, Cep83, Cep95, Cers5, Cert1, Cfap20, Cfap210, Cfap36, Cfap410, Cfap57, Cfap61, Cfap69, Cfap97, Cfdp1, Cfl2, Cflar, Chac2, Chchd2, Chchd3, Chchd7, Chd2, Chd6, Chka, Chkb, Chmp3,
Chmp4b, Chpf, Chst10, Chtf18, Chtf8, Chuk, Churc1, Ciao3, Ciapin1, Cilk1, Cipc, Cirbp, Cited2, Ciz1, Ckap2, Ckap4, Ckmt1, Cks1b, Clcc1, Clcn3, Clcn5, Clcn7, Clint1, Clip1, Cln8,
Clns1a, Clp1, Clptm1l, Cmc2, Cmss1, Cmtr1, Cmtr2, Cndp2, Cnga3, Cnih4, Cnot2, Cnot4, Cnot6, Cnot6l, Cnppd1, Cnpy3, Cntln, Cntnap2, Cntnap5a, Cntnap5c, Cntrl, Coa4, Coa7, Cog2, Cog4,
Cog8, Coil, Commd10, Commd7, Commd8, Commd9, Comtd1, Cops2, Cops3, Cops5, Cops6, Cops7b, Cops8, Cops9, Coq4, Coq6, Coq9, Cox18, Cox19, Cox6b2, Cox6c, Cox7a2, Cox7a2l, Cpd, Cpe,
Cplx3, Cpne1, Cpne4, Cpne9, Cpsf1, Cpsf4, Cpt2, Crbn, Crebl2, Crlf2, Crlf3, Crls1, Crnkl1, Crot, Crtc2, Cry1, Cry2, Cryzl1, Cs, Cse1l, Csnk1g1, Cspp1, Csrp2, Cst3, Ctbp1,
Ctbs, Ctc1, Ctcf, Ctdnep1, Ctdp1, Ctdsp2, Ctdspl2, Cth, Ctif, Ctnna3, Ctnnbl1, Ctr9, Ctsa, Cttnbp2, Ctxn2, Cuedc2, Cul2, Cul3, Cul5, Cul9, Cuta, Cwc15, Cwc22, Cwc27, Cyb561a3,
Cyb561d1, Cyb561d2, Cyb5d1, Cyb5r1, Cyb5r4, Cycs, Cyfip1, Cyhr1, Cyp1b1, Cyp39a1, Cyria, Cyrib, Cyth1, Cyth3, D2hgdh, D8Ertd738e, Dad1, Dag1, Dap3, Dars2, Dazap1, Dbil5, Dbn1, Dbr1, Dbt,
Dcaf10, Dcaf13, Dcaf17, Dcaf7, Dcaf8, Dcakd, Dcp1b, Dctn1, Dctn4, Dcun1d5, Dda1, Ddb2, Ddr2, Ddrgk1, Ddx18, Ddx19a, Ddx24, Ddx39a, Ddx39b, Ddx3x, Ddx47, Ddx51, Ddx54, Ddx56, Deaf1,
Decr1, Def8, Degs1, Dele1, Dennd10, Dennd5a, Dennd6b, Depdc7, Dera, Derl1, Derl2, Derpc, Dexi, Dffb, Dgat1, Dguok, Dhfr, Dhodh, Dhps, Dhrs3, Dhrs7b, Dhx34, Dhx36, Dhx38, Dido1,
Dipk1a, Dipk2a, Diras2, Dis3l2, Disp1, Disp2, Disp3, Dld, Dlgap1, Dlst, Dlx1, Dmac2, Dmap1, Dna2, Dnaaf10, Dnaaf19, Dnai4, Dnaja2, Dnaja3, Dnajb9, Dnajc1, Dnajc11, Dnajc15, Dnajc19, Dnajc2,
Dnajc21, Dnajc24, Dnajc4, Dnajc6, Dnajc8, Dnal1, Dner, Dnph1, Dnttip1, Dock1, Dock4, Dock6, Dohh, Dop1a, Dop1b, Dph3, Dph5, Dph6, Dph7, Dpm1, Dpm2, Dpm3, Dpp7, Dpp8, Dpy19l4,
Drc10, Drc4, Drc8, Drg1, Drg2, Dsel, Dsn1, Dtwd2, Dtymk, Dus1l, Dus2, Dusp1, Dusp10, Dusp11, Dusp12, Dusp2, Dusp4, Dusp6, Dut, Dvl2, Dym, Dync1i2, Dync2h1, Dync2i1, Dynll2,
Dynlrb1, Dynlt2b, Dzank1, Dzip1l, E130114P18Rik, E2f5, E2f6, Eaf2, Eapp, Ebag9, Ebna1bp2, Ecd, Ece2, Echdc1, Eci1, Edc3, Edem1, Edrf1, Eed, Eef1a1, Eef1akmt4, Eef1d, Eef2kmt, Efcab14, Efcab7,
Efemp2, Efl1, Efnb1, Eftud2, Egf, Egln1, Ehmt1, Ehmt2, Eid1, Eid2, Eid2b, Eif1ad, Eif2ak4, Eif2b3, Eif2b4, Eif2b5, Eif2s2, Eif3a, Eif3c, Eif3m, Eif4a1, Eif4e, Eif4g1, Eif4g2, Eif5a,
Eif5b, Elac2, Elapor1, Elavl1, Elavl2, Elf2, Elmod2, Eloa, Elob, Elovl2, Elovl5, Elp1, Elp3, Elp4, Elp5, Emc3, Eme1, Eme2, Eml4, Eml6, Endov, Eno1, Eno4, Ensa, Entpd6,
Entrep3, Eny2, Ep300, Epb41l2, Epc1, Epha7, Epn3, Epo, Eps15, Eral1, Erap1, Erc1, Ercc1, Ercc6, Erg28, Ergic1, Ergic2, Eri2, Erlec1, Erlin1, Erp29, Esco1, Espl1, Esyt2, Etf1,
Etfbkmt, Etl4, Ets2, Etv3, Evi5, Exo1, Exoc1, Exoc2, Exoc3, Exoc4, Exoc5, Exoc6b, Exosc1, Exosc10, Exosc2, Exosc3, Exosc5, Eya1, Ezh1, Faap20, Fadd, Fads1, Faf1, Faim, Fam114a1,
Fam133b, Fam135a, Fam149b, Fam161b, Fam168a, Fam185a, Fam193a, Fam204a, Fam216a, Fam219b, Fam222b, Fam227b, Fam228b, Fam234a, Fam53a, Fam53c, Fam76a, Fam8a1, Fam98b, Fan1, Fancd2, Fance, Fancf, Fancg, Fanci,
Fancl, Fastkd1, Fastkd5, Fau, Fbll1, Fbln1, Fbxl13, Fbxl14, Fbxl15, Fbxl19, Fbxl5, Fbxl9, Fbxo11, Fbxo21, Fbxo24, Fbxo38, Fbxo42, Fbxo46, Fbxo48, Fbxo8, Fbxw2, Fbxw8, Fcor, Fcsk, Fdx2,
Fdxacb1, Fem1c, Fen1, Ferry3, Fgfr1, Fh1, Fhip1b, Fhl4, Fibp, Fignl1, Fip1l1, Fis1, Fiz1, Fkbp15, Fkbp2, Fktn, Flii, Flot1, Flrt1, Flrt3, Flvcr1, Flywch1, Fmc1, Fmnl3, Fnbp1,
Fndc3a, Fnip2, Fntb, Focad, Fos, Fosb, Foxj3, Foxk2, Foxp1, Foxred1, Foxred2, Fpgs, Fpgt, Fra10ac1, Frat1, Frg2f1, Frmd4a, Frs2, Fscn2, Fstl5, Fto, Fuca1, Fv1, Fxn, Fyttd1,
Fzd2, G6pc3, Gaa, Gabarap, Gale, Galk2, Galnt1, Galnt2, Galr3, Gamt, Ganc, Garre1, Gars1, Gas2, Gatd1, Gba1, Gcat, Gclc, Gdf9, Gdi1, Gemin2, Gemin4, Gemin7, Get1, Gfm2,
Gfpt1, Gfpt2, Gga1, Gga2, Ggct, Ggnbp1, Ghitm, Ghsr, Gid8, Gin1, Ginm1, Gins1, Gins2, Gins3, Git1, Gkap1, Glb1l, Glce, Gle1, Glmn, Glra1, Gls, Gls2, Glul, Gm10699,
Gm10722, Gm10840, Gm11992, Gm20390, Gm20422, Gm20431, Gm20517, Gm20715, Gm21974, Gm21992, Gm26920, Gm28036, Gm28044, Gm28308, Gm29609, Gm4791, Gm49342, Gm5447, Gm5468, Gm7008, Gm9903, Gm9958, Gmcl1, Gmeb2, Gmnn,
Gmpr2, Gnai3, Gnaq, Gnaz, Gnb1, Gnb2, Gng10, Gnl1, Gnl2, Golga1, Golga5, Golim4, Golph3, Gorab, Gorasp1, Gorasp2, Gosr1, Gosr2, Got2, Gpalpp1, Gpam, Gpat4, Gpatch2, Gpatch3, Gpbp1l1,
Gpd1l, Gphr, Gpn1, Gpn3, Gpr107, Gpr108, Gpr158, Gpr176, Gpr19, Gpr63, Gpr85, Gprin1, Gps2, Gramd4, Grb7, Gria2, Grik4, Grik5, Grin1, Grm1, Grm2, Grn, Grsf1, Gsdme, Gse1,
Gsto2, Gstp1, Gsx1, Gtf2a1, Gtf2a2, Gtf2b, Gtf2h2, Gtf2ird2, Gtf3c2, Gtf3c5, Gtf3c6, Gtpbp10, Gtpbp8, Gucd1, Gxylt1, Gxylt2, Gzf1, H1f2, H1f3, H1f4, H2ac11, H2ac13, H2ac18, H2ac20, H2ac22,
H2ac23, H2ac4, H2ac6, H2ac7, H2ac8, H2aj, H2ax, H2az2, H2bc21, H3c1, H3c2, H4c1, Hacd2, Hacl1, Hacl2, Hadha, Hadhb, Hagh, Haghl, Haus2, Haus4, Haus5, Hbp1, Hcfc1r1, Hdac1,
Hdac10, Hdac4, Hdac5, Hdhd2, Hdhd3, Hdlbp, Hdx, Heatr3, Heatr6, Hectd2, Helq, Hemk1, Hemk2, Hes6, Hexa, Hexd, Hexim1, Hfm1, Hhatl, Hibch, Hic1, Hif1an, Hipk2, Hira, Hirip3,
Hist1h2ap, Hjurp, Hlcs, Hltf, Hmg20a, Hmgb1, Hmgb2, Hmgb3, Hmgn1, Hmmr, Hmox1, Hmox2, Hnrnpa1, Hnrnpa2b1, Hnrnpa3, Hnrnpd, Hnrnph1, Hnrnpl, Hnrnpll, Hnrnpu, Homer1, Hook3, Hoxa3, Hoxa7, Hoxd10,
Hoxd8, Hp1bp3, Hpca, Hpf1, Hps1, Hps3, Hps4, Hps6, Hrh1, Hs1bp3, Hs2st1, Hs3st2, Hsd17b4, Hsd17b8, Hsf1, Hsp90ab1, Hspa1a, Hspa1l, Hspa9, Hspb6, Hspbap1, Hspbp1, Hspd1, Hspe1, Hspg2,
Hsph1, Htatsf1, Htr5a, Hus1, Huwe1, Hyal2, Hyal3, Iba57, Ice1, Icmt, Idi1, Idua, Ier3ip1, Ier5, Ifngr1, Ifrd1, Ift122, Ift172, Ift25, Ift38, Ift46, Ift52, Ift70b, Ift74, Ift88,
Iftap, Igbp1, Ighmbp2, Igtp, Ik, Ikbke, Il17rd, Il4i1, Ilf2, Immp2l, Immt, Imp4, Impa1, Impdh1, Inca1, Ing2, Ino80, Ino80b, Ino80e, Inpp4a, Inpp5b, Inpp5f, Inpp5k, Inppl1, Insig1,
Insig2, Ints10, Ints5, Ip6k1, Ipmk, Ipo13, Ipo4, Ippk, Iqce, Iqcg, Iqch, Iqgap3, Irak2, Irak4, Irf3, Irgm2, Isca1, Isca2, Isyna1, Itfg2, Itga8, Itgb3bp, Itgb5, Itm2b, Itpk1,
Itprid2, Itprip, Itsn1, Ivd, Iws1, Jagn1, Jak2, Jarid2, Jtb, Jup, Kalrn, Kansl1, Kars1, Kat2a, Kat5, Kat6a, Kat7, Katna1, Katnal1, Kazald1, Kbtbd3, Kbtbd4, Kbtbd6, Kbtbd7, Kcna6,
Kcnab2, Kcnb1, Kcnc1, Kcnk12, Kcnmb4, Kcns2, Kcp, Kdelr1, Kdg4, Kdm3a, Kdm4a, Kdm4d, Kdm5a, Kdm8, Khdc4, Kiaa0100, Kiaa0895, Kidins220, Kif13b, Kif14, Kif16b, Kif1c, Kif20a, Kif2a, Kif2c,
Kif3b, Kif7, Kif9, Kifbp, Kifc1, Kifc2, Kin, Kirrel1, Kiss1r, Kiz, Klf10, Klf11, Klf2, Klhdc10, Klhdc4, Klhdc8b, Klhl10, Klhl18, Klhl2, Klhl20, Klhl22, Klhl23, Klhl28, Klhl35, Klhl9,
Kmt2d, Knl1, Kntc1, Kpna1, Kpna2, Kpnb1, Krcc1, Krr1, Krt86, Krt9, Kti12, L2hgdh, L3hypdh, L3mbtl2, L3mbtl3, L3mbtl4, Lamp1, Lamtor4, Lamtor5, Lap3, Laptm4a, Large2, Larp1, Larp7, Lats2,
Lbhd1, Lca5l, Ldah, Ldb2, Lemd2, Lemd3, Leng8, Leo1, Letm1, Letm2, Lhfpl5, Lhx3, Lig1, Lig4, Lima1, Limd2, Limk2, Lin54, Lin9, Lins1, Lipe, Llph, Lman1, Lmbr1l, Lmbrd1,
Lnpep, Lnpk, Lonp2, Lpar2, Lpcat3, Lpcat4, Lpin1, Lrba, Lrch3, Lrch4, Lrfn2, Lrfn4, Lrig1, Lrp11, Lrp2, Lrp3, Lrp6, Lrpap1, Lrr1, Lrrc14, Lrrc20, Lrrc40, Lrrc41, Lrrc42, Lrrc57,
Lrrc59, Lrrc61, Lrrc75a, Lrrc8a, Lrrc8b, Lrrc8d, Lrrcc1, Lrriq3, Lrrk2, Lsg1, Lsm11, Lsm14a, Lsm2, Lsm4, Lsm6, Lsm7, Lsm8, Lsp1, Lsr, Lss, Ltbr, Lyar, Lyplal1, Lyrm4, Lysmd1,
Lysmd4, Lzic, Lztfl1, Lzts2, Macrod2, Mad2l1, Maf1, Maff, Mageb3, Mageh1, Magoh, Magohb, Maip1, Malt1, Mamdc4, Man1a2, Man1b1, Man2b2, Manf, Map1lc3b, Map2k2, Map2k3, Map2k4, Map3k10, Map3k2,
Map4, Map4k4, Map7d1, Mapk1, Mapk11, Mapk1ip1l, Mapk6, Mapk8ip2, Mapk8ip3, Mapkap1, Mapre3, Mapt, Marchf4, Marchf6, Marchf8, Marcksl1, Mark4, Mast2, Mat2a, Mau2, Max, Mbd4, Mbd5, Mbnl1, Mboat1,
Mboat2, Mccc1, Mcee, Mcl1, Mcm10, Mcm3, Mcm6, Mcm7, Mcm8, Mcoln1, Mcph1, Mcrs1, Mcu, Mdc1, Mdh2, Mdk, Mdm4, Mdn1, Me2, Meaf6, Mecom, Med11, Med13, Med13l, Med15,
Med16, Med20, Med24, Med25, Med26, Med27, Med28, Med6, Med7, Med8, Med9, Meis1, Meis3, Mepce, Mertk, Metap1, Metrnl, Mettl14, Mettl15, Mettl16, Mettl25, Mettl26, Mettl28, Mettl5, Mettl8,
Mex3a, Mfap1a, Mfap1b, Mff, Mfn1, Mfn2, Mfsd1, Mfsd11, Mgat1, Mgat3, Mgat4b, Mgmt, Mgp, Mib1, Mib2, Mief2, Mien1, Mier1, Miga1, Miip, Mindy2, Mindy4, Mink1, Minpp1, Mipep,
Mipol1, Mis12, Mitd1, Mkks, Mks1, Mlec, Mlh3, Mlst8, Mmab, Mmadhc, Mmgt2, Mob1a, Mob2, Mob3c, Mocs1, Mocs3, Mogs, Mon1b, Morc2a, Morf4l1, Morn2, Morn5, Mospd3, Mpdu1, Mpg,
Mphosph10, Mphosph9, Mplkip, Mpnd, Mpp3, Mprip, Mpv17l, Mpzl1, Mpzl3, Mre11a, Mrgbp, Mri1, Mrnip, Mrpl11, Mrpl15, Mrpl17, Mrpl18, Mrpl2, Mrpl20, Mrpl21, Mrpl22, Mrpl27, Mrpl28, Mrpl30, Mrpl32,
Mrpl33, Mrpl39, Mrpl40, Mrpl41, Mrpl42, Mrpl44, Mrpl45, Mrpl49, Mrpl51, Mrpl53, Mrpl55, Mrpl57, Mrpl58, Mrpl9, Mrps12, Mrps14, Mrps15, Mrps16, Mrps17, Mrps18a, Mrps18b, Mrps18c, Mrps23, Mrps34, Mrps35,
Mrps5, Mrps9, Mrrf, Mrs2, Mrtfb, Msh2, Msh3, Msi1, Msi2, Msl2, Msrb1, Msrb2, Mtarc2, Mtch2, Mtcl1, Mtdh, Mterf3, Mtf1, Mtf2, Mtfp1, Mtfr2, Mtg2, Mthfd2, Mtif2, Mtif3,
Mtln, Mto1, Mtpap, Mtr, Mtres1, Mtrf1, Mtrf1l, Mttp, Mtus2, Mtx3, Mul1, Mus81, Mutyh, Mvb12b, Mvk, Mxd4, Mxi1, Mybbp1a, Myc, Mycn, Myef2, Myh10, Myl12a, Myl12b, Myl4,
Myl6b, Mynn, Myo18a, Myo19, Myo5a, Myo6, Myo7b, Myo9a, Myorg, Myzap, Naa12, Naa20, Naa25, Naa30, Naa38, Naa60, Nabp1, Nadk, Naf1, Nagk, Nagpa, Nampt, Napepld, Narf, Nat10,
Natd1, Naxe, Nbdy, Nbea, Nbr1, Ncapd2, Ncapg2, Nceh1, Nckap1, Nckipsd, Ncoa1, Ncoa2, Ncoa5, Ncs1, Ndc1, Nde1, Ndfip2, Ndor1, Ndrg3, Ndufa10, Ndufa11, Ndufa2, Ndufa9, Ndufab1, Ndufaf4,
Ndufaf7, Ndufb2, Ndufb5, Ndufb7, Ndufb8, Ndufc1, Ndufs2, Ndufs3, Ndufs4, Ndufs7, Ndufs8, Ndufv1, Ndufv3, Nectin1, Nectin3, Nedd1, Nedd8, Nedd9, Nefm, Negr1, Nek1, Nek2, Nek4, Nek9, Nelfa,
Nelfb, Nell2, Nemf, Nemp2, Net1, Neu1, Neurl2, Neurl3, Neurod4, Nfatc3, Nfe2l1, Nfia, Nfkb1, Nfkbib, Nfkbie, Nfs1, Nfu1, Nfx1, Nfxl1, Nfyb, Ngly1, Nhej1, Nhlrc3, Nhp2, Nif3l1,
Ninj2, Ninl, Nip7, Nipsnap2, Nipsnap3b, Nisch, Nit2, Nle1, Nlrx1, Nmbr, Nme1, Nme4, Nme6, Nme7, Nmnat1, Nmnat3, Nmral1, Nmt1, Nmt2, Noa1, Noc4l, Nol7, Nop53, Nosip, Npc1,
Npcd, Npdc1, Npepps, Nphp4, Nppb, Nprl2, Nptxr, Nr1h2, Nr1h3, Nr5a1, Nr5a2, Nr6a1, Nrbp1, Nrde2, Nrm, Nrxn1, Nrxn2, Nsa2, Nsfl1c, Nsl1, Nsmce2, Nsmce3, Nsrp1, Nsun2, Nsun4,
Nsun6, Nt5c3b, Nt5dc1, Nt5m, Ntan1, Ntaq1, Ntmt1, Ntn3, Ntrk2, Nuak1, Nubp1, Nucb1, Nucb2, Nudcd1, Nudcd2, Nudcd3, Nudt12, Nudt4, Nufip1, Nufip2, Nup107, Nup205, Nup214, Nup37, Nup42,
Nup50, Nup54, Nup88, Nutf2, Nxf1, Nxph1, Oat, Oaz1, Oaz2, Obi1, Ociad1, Odad3, Odad4, Odf2, Odf2l, Odr4, Ofd1, Ogdhl, Ogfod2, Olfm3, Olfml1, Oma1, Oprm1, Orai2, Orai3,
Orc3, Orc5, Osbp, Osbp2, Osbpl1a, Osbpl5, Osbpl9, Oser1, Osgep, Osgin2, Ostc, Otub1, Otud6b, Otud7b, Otulin, Otulinl, Ovca2, Oxnad1, Oxsm, P2rx3, P2rx4, Pa2g4, Pabir1, Pabpc1, Pacs2,
Pacsin2, Padi2, Pafah1b1, Pafah2, Paics, Paip2b, Pak1ip1, Palld, Pank3, Papola, Papolg, Pard3b, Parg, Park7, Parn, Parp11, Parp6, Parpbp, Patj, Patl1, Patz1, Pax5, Paxip1, Paxx, Pbx3,
Pcbd1, Pcbp3, Pced1a, Pcgf1, Pcgf3, Pcif1, Pclo, Pcm1, Pcmtd1, Pcsk1, Pdap1, Pdcd10, Pdcd2, Pdcl, Pdcl3, Pde12, Pde4d, Pde6d, Pdgfra, Pdhx, Pdia3, Pdia5, Pdlim5, Pdp1, Pdpk1,
Pdrg1, Pdss1, Pdxdc1, Pdxk, Pdzd11, Pdzd2, Pdzd7, Peak1, Pecr, Peds1, Peli1, Peli3, Pelp1, Pemt, Pex1, Pex11g, Pex12, Pex16, Pex5l, Pfn2, Pfn4, Pgap2, Pgbd5, Pgm2l1, Pgm3,
Pgrmc2, Phc2, Phf12, Phf13, Phf19, Phf2, Phf20l1, Phf21a, Phf23, Phf5a, Phf7, Phldb2, Phospho2, Phpt1, Phrf1, Phykpl, Pi4kb, Pias1, Pias2, Pias4, Pigc, Pigf, Pigh, Pign, Pigp,
Pigq, Pigyl, Pih1d1, Pik3r2, Pik3r3, Pin1, Pinx1, Pip4k2a, Pip4k2b, Pip4p2, Pisd, Pitpnb, Pkia, Pkib, Pkig, Pkn3, Pknox1, Pla2g2c, Plaa, Plag1, Plcd4, Plcg1, Plcxd2, Pld3, Plekha1,
Plekha4, Plekhf1, Plekhf2, Plekhg2, Plekhj1, Plekhm3, Plekho1, Plk3, Plod1, Plpp3, Plpp5, Plrg1, Plxnb1, Pmf1, Pmpcb, Pms2, Pmvk, Pnisr, Pnkp, Pnn, Pno1, Pnp, Pnpla7, Pnpla8, Pnpt1,
Poc1b, Pofut2, Poglut1, Pogz, Pola2, Pold2, Poldip2, Pole2, Pole3, Pole4, Polg, Polg2, Polh, Poli, Polm, Polr1a, Polr1c, Polr1e, Polr2b, Polr2f, Polr2j, Polr3b, Polr3d, Polr3f, Polr3gl,
Polr3k, Pomp, Pon2, Pop1, Pop4, Pop5, Pop7, Por, Ppa1, Ppat, Ppcs, Ppfia1, Ppfibp1, Pphln1, Ppid, Ppie, Ppif, Ppig, Ppil3, Ppil4, Ppil6, Ppm1a, Ppm1b, Ppm1d, Ppm1f,
Ppm1l, Ppp1r10, Ppp1r11, Ppp1r13l, Ppp1r15a, Ppp1r37, Ppp1r3e, Ppp1r8, Ppp1r9a, Ppp2cb, Ppp2r1b, Ppp2r3a, Ppp2r5a, Ppp2r5b, Ppp3ca, Ppp4r2, Ppp5c, Ppp6r3, Ppt2, Prdx1, Prdx2, Prdx3, Preb, Prepl, Primpol,
Prkaa1, Prkab1, Prkag2, Prkci, Prkcsh, Prkra, Prlhr, Prmt2, Prmt5, Prn, Prnp, Prorsd1, Proser1, Proser2, Proser3, Prpf18, Prpf3, Prpf31, Prpf39, Prpf4, Prpf6, Prpsap2, Prr3, Prrg2, Prune2,
Prxl2a, Psen1, Psma5, Psma6, Psmb2, Psmb3, Psmc2, Psmc3, Psmd1, Psmd11, Psmd12, Psmd2, Psmd3, Psmd4, Psmd5, Psmd9, Psme4, Psmf1, Psmg1, Psmg4, Psph, Psrc1, Ptbp3, Ptcd3, Ptdss2,
Ptges2, Ptms, Ptov1, Ptp4a1, Ptp4a2, Ptpn2, Ptpn21, Ptpn4, Ptpra, Ptprn2, Ptprs, Ptrh1, Ptrhd1, Pts, Puf60, Pum1, Pura, Purg, Pus7, Pus7l, Pxk, Pxn, Pycr2, Pygb, Pyroxd1,
Qdpr, Qrich1, Qtman, R3hdm1, R3hdm4, Rab11a, Rab11b, Rab11fip2, Rab12, Rab13, Rab14, Rab18, Rab29, Rab30, Rab35, Rab39a, Rab3gap2, Rab40c, Rab4a, Rab4b, Rab8a, Rabep2, Rabgap1, Rabgef1, Rabggta,
Rabggtb, Rabif, Rabl2, Rad1, Rad23b, Rad51ap1, Rad52, Rad9a, Radil, Rae1, Ralgapb, Ramacl, Ran, Ranbp9, Rarb, Rars2, Rasal2, Rasl11b, Rassf1, Rassf3, Rassf5, Rbak, Rbbp4, Rbbp5, Rbbp6,
Rbbp9, Rbm12, Rbm12b2, Rbm14, Rbm17, Rbm18, Rbm25, Rbm27, Rbm33, Rbm34, Rbm39, Rbm47, Rbm48, Rbm5, Rbm8a, Rbsn, Rcbtb1, Rcc1, Rce1, Rchy1, Rcsd1, Rdh11, Rdh13, Rdh5, Recql4,
Recql5, Reep3, Relch, Rell1, Rell2, Reps1, Retreg2, Retreg3, Rev1, Rev3l, Rex1bd, Rexo1, Rfc1, Rfc2, Rfc5, Rfesd, Rfk, Rft1, Rfwd3, Rfx5, Rfx7, Rgl1, Rgs7, Rgs9bp, Rhoa,
Rhobtb1, Rhoj, Rhot1, Rhot2, Ric1, Ric8b, Rictor, Rida, Rilpl2, Riox2, Rita1, Rmc1, Rmdn1, Rmp64, Rnase4, Rnaseh2a, Rnaseh2b, Rnaseh2c, Rnf111, Rnf121, Rnf126, Rnf141, Rnf145, Rnf167, Rnf170,
Rnf2, Rnf216, Rnf24, Rnf25, Rnf26, Rnf38, Rnf43, Rnf6, Rnft2, Rnh1, Rnls, Rnpc3, Rnps1, Ro60, Rock2, Rogdi, Romo1, Ror1, Rpa1, Rpain, Rpap2, Rpe, Rpf1, Rpf2, Rpgrip1l,
Rph3a, Rpl10, Rpl13a, Rpl17, Rpl18, Rpl21, Rpl23, Rpl23a, Rpl24, Rpl26, Rpl27, Rpl29, Rpl3, Rpl30, Rpl31, Rpl35, Rpl35a, Rpl36, Rpl37a, Rpl4, Rpl41, Rpl5, Rpl6, Rpl7, Rpl7l1,
Rpl8, Rplp0, Rplp2, Rpp21, Rpp40, Rprd2, Rps10, Rps12, Rps13, Rps14, Rps18, Rps19, Rps19bp1, Rps20, Rps21, Rps25, Rps26, Rps27, Rps29, Rps4x, Rps5, Rps6, Rps6kb1, Rps6kc1, Rps9,
Rptor, Rpusd1, Rpusd3, Rpusd4, Rraga, Rragc, Rras2, Rrbp1, Rrm2b, Rrn3, Rrp1, Rrp12, Rrp15, Rrp36, Rsad1, Rsrc1, Rsrc2, Rsrp1, Rtf1, Rtf2, Rtn4, Rtraf, Rubcn, Rufy2, Rufy3,
Rundc3a, Rusc2, Rusf1, Ruvbl1, Rwdd2a, Rwdd2b, Rxra, Rxrg, Ryr2, S100pbp, Saal1, Sanbr, Sap30bp, Sar1a, Sar1b, Sars2, Sart1, Sav1, Saxo2, Sbds, Sbno1, Sc5d, Scamp2, Scamp3, Scamp4,
Scamp5, Scfd1, Scg2, Scg3, Schip1, Scmh1, Scn3b, Scnm1, Sco1, Scrn2, Scrt1, Scyl2, Sdad1, Sdccag8, Sde2, Sdf2, Sdf4, Sdha, Sdhaf3, Sdhaf4, Sdhd, Sec13, Sec16a, Sec23b, Sec24a,
Sec24c, Sec61a1, Sec61b, Sec63, Sel1l, Selenof, Selenoh, Selenoi, Sem1, Sema4d, Sema6a, Sema6d, Senp8, Septin11, Septin7, Serinc1, Serinc3, Serpine1, Serpini1, Sertad2, Sertad3, Sesn1, Set, Setd1a, Setd1b,
Setd3, Setd7, Setmar, Setx, Sez6, Sez6l2, Sf3a2, Sf3a3, Sf3b1, Sf3b2, Sf3b3, Sfswap, Sfxn2, Sfxn4, Sfxn5, Sgf29, Sgms1, Sgo1, Sgsh, Sgsm3, Sh3bgrl2, Sh3yl1, Shank1, Sharpin, Shc1,
Shf, Shkbp1, Shld1, Shoc2, Shox2, Shprh, Shq1, Shroom3, Siah1a, Siglecg, Sik2, Sik3, Sike1, Sipa1l3, Sir2l1, Sirt1, Sirt2, Sirt6, Six4, Ska3, Skap2, Skic8, Skp1, Slain2, Slc12a2,
Slc12a6, Slc17a6, Slc19a2, Slc1a2, Slc1a4, Slc20a1, Slc25a11, Slc25a15, Slc25a16, Slc25a20, Slc25a22, Slc25a23, Slc25a24, Slc25a27, Slc25a28, Slc25a29, Slc25a32, Slc25a4, Slc25a53, Slc26a11, Slc26a2, Slc2a4, Slc30a5, Slc31a1, Slc31a2,
Slc33a1, Slc35a5, Slc35b1, Slc35b2, Slc35b3, Slc35c1, Slc35e2, Slc35f6, Slc35h1, Slc38a1, Slc38a10, Slc38a2, Slc38a6, Slc38a7, Slc39a1, Slc39a13, Slc39a6, Slc39a8, Slc3a2, Slc43a2, Slc43a3, Slc4a1ap, Slc60a2a, Slc71a2, Slc9a1,
Slc9a8, Slc9b2, Slco2a1, Slf2, Slk, Sltm, Slu7, Smad2, Smad4, Smarca5, Smarcal1, Smarcc2, Smc3, Smchd1, Smg1, Smg5, Smg9, Smim10l1, Smim11, Smim13, Smim7, Smndc1, Smpd2, Smpd3, Smug1,
Smurf2, Smyd4, Smyd5, Snai1, Snap29, Snapc1, Snapc2, Snapc3, Snapc5, Snapin, Snhg16, Snrnp200, Snrnp48, Snrpa, Snrpa1, Snrpb2, Snrpd1, Snrpd3, Snrpe, Sntg1, Snu13, Snx1, Snx15, Snx16, Snx17,
Snx19, Snx24, Snx30, Snx9, Soat1, Sod1, Sod2, Son, Sp1, Sp2, Sparc, Spart, Spata13, Spata17, Spata2, Spcs2, Spdye4b, Specc1, Sphk2, Spice1, Spin1, Spin4, Spink10, Spns1, Spock2,
Spout1, Sppl2b, Sppl3, Spr, Spred2, Spring1, Spryd4, Sptan1, Sptlc1, Sptssa, Spty2d1, Sra1, Srcap, Srd5a1, Srebf1, Srebf2, Srek1ip1, Srl, Srp19, Srp72, Srp9, Srpra, Srrd, Srrm3, Srsf10,
Srsf11, Srsf2, Ssb, Ssbp1, Ssbp2, Ssc4d, Ssmem1, Sspn, Ssrp1, Ssx2ip, St13, St3gal3, St3gal5, St6galnac3, St6galnac4, St7, St8sia3, Stam, Stam2, Stard3, Stard3nl, Stard5, Stard9, Stat5b, Stau1,
Stau2, Stil, Stip1, Stk24, Stk36, Stk4, Stk40, Stkld1, Stmn1, Stradb, Stt3b, Stx16, Stx18, Stx5a, Stxbp5l, Styxl1, Suclg1, Suds3, Sugct, Sugp1, Sugp2, Sugt1, Sulf1, Sumf1, Sumo1,
Sumo3, Supt16, Supt20, Supt6, Supt7l, Surf4, Suz12, Svop, Swt1, Syn3, Syndig1l, Synj2bp, Syt14, Syt7, Szrd1, Szt2, Tab1, Taco1, Tada1, Taf10, Taf11, Taf12, Taf13, Taf15, Taf1b,
Taf1c, Taf5, Taf5l, Taf6l, Taf7, Tamalin, Tamm41, Tanc1, Tanc2, Taok3, Tardbp, Tatdn3, Tax1bp1, Tbc1d1, Tbc1d12, Tbc1d13, Tbc1d14, Tbc1d19, Tbc1d20, Tbc1d23, Tbc1d24, Tbc1d7, Tbck, Tbk1, Tbkbp1,
Tbl1xr1, Tbl3, Tbp, Tbx3, Tcea2, Tcerg1, Tcf12, Tcf19, Tcf3, Tchp, Tcp1, Tcta, Tctn1, Tecr, Tedc1, Ten1, Tent4a, Tent4b, Tent5b, Terf2, Tesmin, Tex10, Tex14, Tex26, Tex30,
Tfam, Tfg, Tfpt, Tfrc, Tgoln1, Tgs1, Thada, Thap11, Thoc2, Thoc6, Thoc7, Thrap3, Thumpd2, Thyn1, Tia1, Tial1, Tigd2, Tigd5, Timm10, Timm22, Timm44, Timm8b, Timm9, Timmdc1, Tinf2,
Tiprl, Tjp1, Tle1, Tle4, Tle6, Tlr4, Tm2d1, Tm2d3, Tm7sf3, Tm9sf2, Tma16, Tma7, Tmbim1, Tmbim4, Tmbim6, Tmed4, Tmed9, Tmem106c, Tmem11, Tmem116, Tmem119, Tmem123, Tmem128, Tmem131, Tmem132a,
Tmem135, Tmem138, Tmem145, Tmem164, Tmem167b, Tmem169, Tmem179, Tmem179b, Tmem19, Tmem198, Tmem203, Tmem208, Tmem214, Tmem223, Tmem230, Tmem242, Tmem243, Tmem258, Tmem260, Tmem263, Tmem270, Tmem33, Tmem35b, Tmem38a, Tmem38b,
Tmem39b, Tmem42, Tmem44, Tmem53, Tmem62, Tmem65, Tmem68, Tmem69, Tmem79, Tmem80, Tmem87a, Tmem87b, Tmem94, Tmem97, Tmem98, Tmf1, Tmsb10, Tmt1a, Tmtc3, Tnc, Tnfaip3, Tnfrsf12a, Tnfrsf9, Tnip1, Tnks,
Tnpo1, Tnpo3, Tnrc6a, Tns1, Tns2, Tob1, Tob2, Toe1, Tollip, Tom1l2, Topbp1, Tor1a, Tor1aip1, Tor1aip2, Tor1b, Tor2a, Tpcn1, Tpd52l2, Tpgs1, Tpgs2, Tph2, Tpp1, Tpr, Tpra1, Tpst2,
Tpt1, Trabd2b, Traf5, Traf7, Traip, Trak2, Tram2, Trappc14, Trappc2, Trappc4, Trappc6b, Trappc8, Trdmt1, Triap1, Trib1, Trim13, Trim25, Trim27, Trim39, Trim41, Trim45, Trim8, Triobp, Trip11, Trip4,
Trit1, Trmo, Trmt10a, Trmt1l, Trmt5, Trmt6, Trmu, Trnau1ap, Trp53i13, Trp53inp2, Trp53rka, Trp53rkb, Trpc7, Trpm8, Trub1, Trub2, Tsc1, Tsc22d1, Tsc22d4, Tsfm, Tsg101, Tsga13, Tsn, Tsnaxip1, Tspan14,
Tspan18, Tspan5, Tsr2, Tsr3, Ttc13, Ttc14, Ttc16, Ttc21a, Ttc21b, Ttc32, Ttc34, Ttc39a, Ttc4, Ttc5, Ttc7, Ttc9b, Ttc9c, Tti2, Ttk, Ttll1, Ttll11, Ttll5, Ttll7, Ttpal, Tubd1,
Tubg1, Tubgcp3, Tubgcp6, Tulp4, Tusc1, Tusc2, Tut1, Tut4, Tvp23b, Txlna, Txn1, Txndc11, Txndc17, Txndc9, Txnl4a, Txnrd1, Tyms, Tyw1, Tyw2, Tyw5, Tzmp1, Uba5, Uba52, Uba6, Ubac2,
Ubap2l, Ubb, Ube2d3, Ube2e1, Ube2f, Ube2g2, Ube2m, Ube2s, Ube2t, Ube2v2, Ube3d, Ubiad1, Ubn2, Ubox5, Ubqln2, Ubr4, Ubr5, Ubxn2a, Ubxn7, Ubxn8, Uchl5, Uevld, Ufd1, Ufm1, Ufsp2,
Uggt2, Ugp2, Ulk1, Ulk2, Umad1, Unc119, Unc119b, Unc13a, Unc80, Ung, Upf3a, Upp2, Uqcc1, Uqcc2, Uqcc4, Uqcc6, Uqcr10, Uqcrc1, Uqcrq, Urb1, Urb2, Uros, Usb1, Use1, Usp10,
Usp15, Usp16, Usp27x, Usp3, Usp30, Usp31, Usp32, Usp39, Usp40, Usp42, Usp45, Usp47, Usp5, Usp8, Uspl1, Utp11, Utp14b, Utp20, Utp4, Uvssa, Vac14, Vamp3, Vash1, Vcf2, Vcpip1,
Vcpkmt, Vdac2, Vdac3, Vgf, Vgll4, Vhl, Vip, Vkorc1, Vma12, Vma22, Vmac, Vopp1, Vps11, Vps13b, Vps13d, Vps16, Vps18, Vps25, Vps26a, Vps28, Vps33a, Vps35, Vps36, Vps37b, Vps37c,
Vps41, Vps4b, Vps51, Vps52, Vps54, Vps8, Vsig10, Vta1, Vti1b, Vwc2l, Wars1, Wasf2, Washc1, Washc2, Washc4, Washc5, Wasl, Wbp11, Wdfy1, Wdfy3, Wdr11, Wdr18, Wdr25, Wdr31, Wdr36,
Wdr4, Wdr41, Wdr70, Wdr74, Wdr76, Wdr77, Wdr81, Wdr89, Wdr91, Wfdc3, Whamm, Wiz, Wnt5a, Wrn, Wsb1, Wtap, Wtip, Wwp1, Wwp2, Xkr8, Xndc1, Xntrpc, Xpa, Xpnpep3, Xpo1,
Xpo5, Xpo6, Xrcc3, Xrcc5, Xrn1, Xrra1, Xtbd1, Xxylt1, Xylt2, Ybx1, Yeats4, Yif1a, Yipf1, Yipf2, Yipf3, Yju2, Ypel5, Ythdc1, Ywhae, Ywhah, Ywhaq, Ywhaz, Zbed4, Zbtb1, Zbtb22,
Zbtb25, Zbtb3, Zbtb34, Zbtb37, Zbtb40, Zbtb41, Zbtb43, Zbtb49, Zbtb5, Zbtb8os, Zc2hc1a, Zc3h10, Zc3h15, Zc3hc1, Zcchc14, Zcchc4, Zcchc7, Zcrb1, Zdhhc13, Zdhhc16, Zdhhc24, Zdhhc5, Zfand3, Zfas1, Zfp101,
Zfp105, Zfp11, Zfp112, Zfp113, Zfp114, Zfp12, Zfp120, Zfp142, Zfp143, Zfp169, Zfp174, Zfp180, Zfp207, Zfp229, Zfp235, Zfp236, Zfp24, Zfp248, Zfp251, Zfp26, Zfp266, Zfp267, Zfp27, Zfp28, Zfp292,
Zfp318, Zfp319, Zfp322a, Zfp334, Zfp335, Zfp354c, Zfp36, Zfp36l2, Zfp37, Zfp383, Zfp407, Zfp408, Zfp414, Zfp446, Zfp455, Zfp472, Zfp507, Zfp51, Zfp512, Zfp512b, Zfp516, Zfp518b, Zfp521, Zfp523, Zfp524,
Zfp526, Zfp536, Zfp551, Zfp560, Zfp563, Zfp566, Zfp593, Zfp597, Zfp60, Zfp609, Zfp619, Zfp637, Zfp639, Zfp64, Zfp644, Zfp655, Zfp661, Zfp68, Zfp687, Zfp688, Zfp691, Zfp696, Zfp706, Zfp748, Zfp758,
Zfp763, Zfp777, Zfp787, Zfp799, Zfp809, Zfp810, Zfp820, Zfp84, Zfp866, Zfp868, Zfp90, Zfp91, Zfp935, Zfp944, Zfp946, Zfp948, Zfp950, Zfp953, Zfp954, Zfp956, Zfp959, Zfp960, Zfp961, Zfp974, Zfp975,
Zfp994, Zfpl1, Zfyve1, Zfyve21, Zfyve26, Zfyve27, Zgrf1, Zkscan1, Zkscan3, Zkscan6, Zmat5, Zmiz2, Zmpste24, Zmym5, Zmynd12, Znfx1, Znrf1, Zranb3, Zscan12, Zscan2, Zscan20, Zscan22, Zscan26, Zswim3, Zswim8,
Zswim9, Zwilch, Zwint, Zzz3

Transcription factor: Osr1 (odd-skipped related transcription factor 1)
